Organism: Sus scrofa
Source: Gene Ontology annotations
Aspect: biological process
Evidence codes: IBA biological aspect of ancestor; IEA electronic annotation

Genes annotated directly (7):
- ACSL1 (acyl-CoA synthetase long chain family member 1): involved in, IEA
- LOC100511343 (platelet glycoprotein 4): involved in, IBA
- RPS6KB1 (ribosomal protein S6 kinase B1): involved in, IEA
- SLC27A1 (solute carrier family 27 member 1): involved in, IBA; IEA
- SLC27A4 (solute carrier family 27 member 4): involved in, IBA; IEA
- SLC27A5 (solute carrier family 27 member 5): involved in, IBA
- SLC27A6 (solute carrier family 27 member 6): involved in, IBA

Further genes annotated to more specific terms (1):
- SLC2A1 (solute carrier family 2 member 1)

GO term: long-chain fatty acid import into cell
The directed movement of a long-chain fatty acid from outside of a cell into a cell. This may occur via transport across the plasma membrane or via endocytosis. A long-chain fatty acid has an aliphatic tail containing 13 to 22 carbons.
Identifier: GO:0044539
Synonyms: long-chain fatty acid uptake
Parent terms: is a long-chain fatty acid transport; is a import into cell; is a lipid import into cell
Child terms with annotated genes: long-chain fatty acid import across plasma membrane (2)
